# S-adenosyl-L-methionine:S-adenosyl-L-homocysteine antiporter activity

Organism: Macaca mulatta
Source: Gene Ontology annotations
Aspect: molecular function
Evidence codes: IEA electronic annotation

Catalysis of the reaction: S-adenosyl-L-homocysteine(out) + S-adenosyl-L-methionine(in) = S-adenosyl-L-homocysteine(in) + S-adenosyl-L-methionine(out).

Genes annotated directly (1):
- SLC25A26 (solute carrier family 25 member 26): enables, IEA

Identifier: GO:0180003
Parent terms: is a S-adenosyl-L-methionine transmembrane transporter activity; is a amino acid transmembrane transporter activity; is a purine nucleoside transmembrane transporter activity; is a antiporter activity; is a carboxylic acid transmembrane transporter activity; is a modified amino acid transmembrane transporter activity
